Organism: Mus musculus
Source: Mouse Genome Informatics, Mammalian Phenotype annotations of single-gene genotypes

Genes whose perturbation gives this phenotype (1):
- Ctsl (cathepsin L): Ctsl<nkt>/Ctsl<nkt> PMID:15905545

Phenotype: dilated lymph node medullary sinus
the luminal space of one or more lymph node medullary sinuses is increased in volume or area, usually with an increase in contained fluid
Identifier: MP:0011223
Synonyms: dilated lymph node medullary sinuses; dilated lymph node medullary sinusoids; lymph node medullary sinus dilation
Parent terms: is a abnormal lymph node medullary sinus morphology
